# Fem1c

Organism: Mus musculus
Source: miEAA, miRTarBase mature

microRNAs (3):
- mmu-miR-149-5p
- mmu-miR-425-5p
- mmu-miR-9-5p
